# Autosomal recessive spastic paraplegia type 76 ORPHA:488594

Organism: Homo sapiens
Source: Enrichr library Orphanet Augmented 2021
Set type: genes associated with a disease
Resource: http://www.orphadata.org/

Genes (101):
- ABHD16B (abhydrolase domain containing 16B)
- ADAM15 (ADAM metallopeptidase domain 15)
- AGPAT2 (1-acylglycerol-3-phosphate O-acyltransferase 2)
- AKT1 (AKT serine/threonine kinase 1)
- ARF5 (ARF GTPase 5)
- ARHGDIA (Rho GDP dissociation inhibitor alpha)
- ARRDC1 (arrestin domain containing 1)
- ATP13A2 (ATPase cation transporting 13A2)
- BAD (BCL2 associated agonist of cell death)
- BAK1 (BCL2 antagonist/killer 1)
- CAPN1 (calpain 1)
- CAPNS1 (calpain small subunit 1)
- CHMP1A (charged multivesicular body protein 1A)
- CHMP6 (charged multivesicular body protein 6)
- CHTF8 (chromosome transmission fidelity factor 8)
- COPE (coat protein complex I subunit epsilon)
- CORO1B (coronin 1B)
- CPTP (ceramide-1-phosphate transfer protein)
- CTDSP1 (CTD small phosphatase 1)
- CTSD (cathepsin D)
- DGCR2 (DiGeorge syndrome critical region gene 2)
- ELMO3 (engulfment and cell motility 3)
- EPS8L1 (EPS8 signaling adaptor L1)
- ESRRA (estrogen related receptor alpha)
- FAAP100 (FA core complex associated protein 100)
- FBXW5 (F-box and WD repeat domain containing 5)
- FKBP8 (FKBP prolyl isomerase 8)
- FLII (FLII actin remodeling protein)
- FLOT2 (flotillin 2)
- FURIN (furin, paired basic amino acid cleaving enzyme)
- GFUS (GDP-L-fucose synthase)
- GIPC1 (GIPC PDZ domain containing family member 1)
- GNB2 (G protein subunit beta 2)
- GPAA1 (glycosylphosphatidylinositol anchor attachment 1)
- GRN (granulin precursor)
- HDAC10 (histone deacetylase 10)
- IKBKG (inhibitor of nuclear factor kappa B kinase regulatory subunit gamma)
- JOSD2 (Josephin domain containing 2)
- LMF2 (lipase maturation factor 2)
- LRP10 (LDL receptor related protein 10)
- LYPLA2 (lysophospholipase 2)
- MAP2K2 (mitogen-activated protein kinase kinase 2)
- MED16 (mediator complex subunit 16)
- MGAT4B (alpha-1,3-mannosyl-glycoprotein 4-beta-N-acetylglucosaminyltransferase B)
- MINK1 (misshapen like kinase 1)
- MPG (N-methylpurine DNA glycosylase)
- MROH6 (maestro heat like repeat family member 6)
- NAPRT (nicotinate phosphoribosyltransferase)
- NBEAL2 (neurobeachin like 2)
- NELFB (negative elongation factor complex member B)
- NLRX1 (NLR family member X1)
- NR1H2 (nuclear receptor subfamily 1 group H member 2)
- NUCB1 (nucleobindin 1)
- P4HB (prolyl 4-hydroxylase subunit beta)
- PFKL (phosphofructokinase, liver type)
- PGAP6 (post-GPI attachment to proteins 6)
- PGLS (6-phosphogluconolactonase)
- PLEKHN1 (pleckstrin homology domain containing N1)
- PNPLA6 (patatin like domain 6, lysophospholipase)
- PPDPF (pancreatic progenitor cell differentiation and proliferation factor)
- PPP1CA (protein phosphatase 1 catalytic subunit alpha)
- PPP4C (protein phosphatase 4 catalytic subunit)
- PPP6R1 (protein phosphatase 6 regulatory subunit 1)
- PTPA (protein phosphatase 2 phosphatase activator)
- RAB1B (RAB1B, member RAS oncogene family)
- RARG (retinoic acid receptor gamma)
- RASSF7 (Ras association domain family member 7)
- RBCK1 (RANBP2-type and C3HC4-type zinc finger containing 1)
- RNH1 (ribonuclease/angiogenin inhibitor 1)
- RNPEP (arginyl aminopeptidase)
- RNPEPL1 (arginyl aminopeptidase like 1)
- RPS6KA4 (ribosomal protein S6 kinase A4)
- RRAS (RAS related)
- SCYL1 (SCY1 like pseudokinase 1)
- SDF4 (stromal cell derived factor 4)
- SEMA4B (semaphorin 4B)
- SH3GL1 (SH3 domain containing GRB2 like 1, endophilin A2)
- SHARPIN (SHANK associated RH domain interactor)
- SHKBP1 (SH3KBP1 binding protein 1)
- SLC10A3 (solute carrier family 10 member 3)
- SLC38A10 (solute carrier family 38 member 10)
- SLC52A2 (solute carrier family 52 member 2)
- SLC75A1 (solute carrier family 75 member 1)
- SLC9A1 (solute carrier family 9 member A1)
- SPINT1 (serine peptidase inhibitor, Kunitz type 1)
- SSH3 (slingshot protein phosphatase 3)
- TADA3 (transcriptional adaptor 3)
- TAX1BP3 (Tax1 binding protein 3)
- TMEM102 (transmembrane protein 102)
- TMEM250 (transmembrane protein 250)
- TMUB1 (transmembrane and ubiquitin like domain containing 1)
- TRAF7 (TNF receptor associated factor 7)
- TWF2 (twinfilin actin binding protein 2)
- UNC45A (unc-45 myosin chaperone A)
- UNC93B1 (unc-93B1 regulator of TLR signaling)
- WDR1 (WD repeat domain 1)
- ZBTB7B (zinc finger and BTB domain containing 7B)
- ZC3H3 (zinc finger CCCH-type containing 3)
- ZDHHC12 (zDHHC palmitoyltransferase 12)
- ZNF524 (zinc finger protein 524)
- ZYX (zyxin)
